Organism: Bos taurus
Source: Gene Ontology annotations
Aspect: biological process
Evidence codes: IEA electronic annotation

Genes annotated directly (1):
- ALDH1A3 (aldehyde dehydrogenase 1 family member A3): involved in, IEA

Further genes annotated to more specific terms (11):
- FOXF2 (forkhead box F2)
- FZD5 (frizzled class receptor 5)
- HIPK2 (homeodomain interacting protein kinase 2)
- PHACTR4 (phosphatase and actin regulator 4)
- PROX1 (prospero homeobox 1)
- SIX3 (SIX homeobox 3)
- STRA6 (signaling receptor and transporter of retinol STRA6)
- TBX2 (T-box transcription factor 2)
- TFAP2A (transcription factor AP-2 alpha)
- TH (tyrosine hydroxylase)
- TWIST1 (twist family bHLH transcription factor 1)

GO term: embryonic camera-type eye development
The process occurring during the embryonic phase whose specific outcome is the progression of the eye over time, from its formation to the mature structure.
Identifier: GO:0031076
Synonyms: embryonic eye development
Parent terms: is a camera-type eye development; is a embryonic organ development
Child terms with annotated genes: embryonic camera-type eye morphogenesis (11)
